Organism: Mus musculus
Source: CellMarker 2.0
Tissue: Adrenal gland
Condition: normal

Marker genes (5):
- Erbb3 (erb-b2 receptor tyrosine kinase 3): experiment (PMID 34493726)
- Lgr5 (leucine rich repeat containing G protein coupled receptor 5): experiment (PMID 34493726)
- Neurod4 (neurogenic differentiation 4): experiment (PMID 34493726)
- Nf1 (neurofibromin 1): experiment (PMID 34493726)
- Sox6 (SRY (sex determining region Y)-box 6): experiment (PMID 34493726)

Cell type: Progenitor cell, Adrenal gland
Cell Ontology: CL:0011026
Papers: Single-nuclei transcriptomes from human adrenal gland reveal distinct cellular identities of low and high-risk neuroblastoma tumors. Nature communications 2021 (PMID 34493726)
